# Proboscis

Organism: Homo sapiens
Source: Human Phenotype Ontology gene annotations

A fleshy, tube-like structure usually located in the midline of the face or just to one side of the midline.

Genes with this phenotype in their diseases (21):
- CDON (cell adhesion associated, oncogene regulated): Semilobar holoprosencephaly (ORPHA:220386, occasional); Midline interhemispheric variant of holoprosencephaly (ORPHA:93926, occasional); Lobar holoprosencephaly (ORPHA:93924, very rare); 1 more
- CRIPTO (cripto, EGF-CFC family member): Semilobar holoprosencephaly (ORPHA:220386, occasional); Midline interhemispheric variant of holoprosencephaly (ORPHA:93926, occasional); Lobar holoprosencephaly (ORPHA:93924, very rare); 1 more
- DISP1 (dispatched RND transporter family member 1): Semilobar holoprosencephaly (ORPHA:220386, occasional); Midline interhemispheric variant of holoprosencephaly (ORPHA:93926, occasional); Lobar holoprosencephaly (ORPHA:93924, very rare); 1 more
- DLL1 (delta like canonical Notch ligand 1): Semilobar holoprosencephaly (ORPHA:220386, occasional); Midline interhemispheric variant of holoprosencephaly (ORPHA:93926, occasional); Lobar holoprosencephaly (ORPHA:93924, very rare); 1 more
- FGF8 (fibroblast growth factor 8): Semilobar holoprosencephaly (ORPHA:220386, occasional); Midline interhemispheric variant of holoprosencephaly (ORPHA:93926, occasional); Lobar holoprosencephaly (ORPHA:93924, very rare); 1 more
- FGFR1 (fibroblast growth factor receptor 1): Semilobar holoprosencephaly (ORPHA:220386, occasional); Lobar holoprosencephaly (ORPHA:93924, very rare)
- FOXH1 (forkhead box H1): Semilobar holoprosencephaly (ORPHA:220386, occasional); Midline interhemispheric variant of holoprosencephaly (ORPHA:93926, occasional); Lobar holoprosencephaly (ORPHA:93924, very rare); 1 more
- GAS1 (growth arrest specific 1): Semilobar holoprosencephaly (ORPHA:220386, occasional); Midline interhemispheric variant of holoprosencephaly (ORPHA:93926, occasional); Lobar holoprosencephaly (ORPHA:93924, very rare); 1 more
- GLI2 (GLI family zinc finger 2): Semilobar holoprosencephaly (ORPHA:220386, occasional); Midline interhemispheric variant of holoprosencephaly (ORPHA:93926, occasional); Lobar holoprosencephaly (ORPHA:93924, very rare); 1 more
- KDM6A (lysine demethylase 6A): Kabuki syndrome 1 (OMIM:147920, 1/2)
- KMT2D (lysine methyltransferase 2D): Kabuki syndrome 1 (OMIM:147920, 1/2)
- NODAL (nodal growth differentiation factor): Semilobar holoprosencephaly (ORPHA:220386, occasional); Midline interhemispheric variant of holoprosencephaly (ORPHA:93926, occasional); Lobar holoprosencephaly (ORPHA:93924, very rare); 1 more
- PLCH1 (phospholipase C eta 1): Alobar holoprosencephaly (ORPHA:93925, occasional); holoprosencephaly 14 (OMIM:619895, 2/4)
- PTCH1 (patched 1): Semilobar holoprosencephaly (ORPHA:220386, occasional); Midline interhemispheric variant of holoprosencephaly (ORPHA:93926, occasional); Lobar holoprosencephaly (ORPHA:93924, very rare); 1 more
- SHH (sonic hedgehog signaling molecule): holoprosencephaly 3 (OMIM:142945); Semilobar holoprosencephaly (ORPHA:220386, occasional); Midline interhemispheric variant of holoprosencephaly (ORPHA:93926, occasional); 2 more
- SIX3 (SIX homeobox 3): Semilobar holoprosencephaly (ORPHA:220386, occasional); Midline interhemispheric variant of holoprosencephaly (ORPHA:93926, occasional); Lobar holoprosencephaly (ORPHA:93924, very rare); 2 more
- SMC1A (structural maintenance of chromosomes 1A): Semilobar holoprosencephaly (ORPHA:220386, occasional)
- STAG2 (STAG2 cohesin complex component): Semilobar holoprosencephaly (ORPHA:220386, occasional); Alobar holoprosencephaly (ORPHA:93925, occasional)
- STIL (STIL centriolar assembly protein): Semilobar holoprosencephaly (ORPHA:220386, occasional); Midline interhemispheric variant of holoprosencephaly (ORPHA:93926, occasional); Lobar holoprosencephaly (ORPHA:93924, very rare); 1 more
- TGIF1 (TGFB induced factor homeobox 1): Semilobar holoprosencephaly (ORPHA:220386, occasional); Midline interhemispheric variant of holoprosencephaly (ORPHA:93926, occasional); Lobar holoprosencephaly (ORPHA:93924, very rare); 1 more
- ZIC2 (Zic family zinc finger 2): Semilobar holoprosencephaly (ORPHA:220386, occasional); Midline interhemispheric variant of holoprosencephaly (ORPHA:93926, occasional); Lobar holoprosencephaly (ORPHA:93924, very rare); 1 more

Identifier: HP:0012806
Parent terms: is a Abnormal nasal morphology
